# Activated dendritic cell, Stomach, Gastric Cancer

Organism: Homo sapiens
Source: CellMarker 2.0
Tissue: Stomach
Condition: Gastric Cancer

Marker genes (5):
- CCL1 (C-C motif chemokine ligand 1): experiment (PMID 34054812)
- EBI3 (Epstein-Barr virus induced 3): experiment (PMID 34054812)
- IDO1 (indoleamine 2,3-dioxygenase 1): reported as INDO; experiment (PMID 34054812)
- LAMP3 (lysosome associated membrane protein 3): experiment (PMID 34054812)
- OAS3 (2'-5'-oligoadenylate synthetase 3): experiment (PMID 34054812)

Papers: Immune Landscape of Gastric Carcinoma Tumor Microenvironment Identifies a Peritoneal Relapse Relevant Immune Signature. Frontiers in immunology 2021 (PMID 34054812)
